ZNF99 (zinc finger protein 99)
Homo sapiens, ChEA3 tissue library, retina

Content: genes co-expressed with the factor in samples of this tissue

Co-expressed genes (300):
MTRNR2L13 ACTR3P3 PIWIL2 GPLD1 KB-1205A7.1 ZNF971P ZNF208 OR2T10 OR10G6 OR2G6 RAD23BP2 ZNF257 RP11-109P14.8 CNPY1 CTCFL RP11-438F14.10 RP13-177J6.3 WDFY2 ZNF66 OR10S1 RP11-313J2.1 OR6T1 RP5-945F2.1 GAPDHP51 RP11-145O15.2
VN1R87P ZNF492 MTRNR2L3 ZNF726 TMEM225 TREML2 OR10G9 SERPINA10 LIN28A AC019109.1 ZPLD1 RP11-304C16.3 RP11-524L6.2 ASS1P6 RP11-538P18.1 CCDC144CP TPH1 AMY1A MMS22L ESR2 LHX8 AC006445.6 PPEF1 PKLR CSPG4P12
ZNF850 ZNF891 UGT8 OR6M3P RNASEH2B AC079305.5 RP11-2I17.1 NDUFB5P1 ZBTB8B OR4D5 SPRR2F RP3-449O17.1 GPX6 GTSF1 ZNF695 RAD51C ZNF98 TBC1D7 ZBTB25 KLRK1 RP11-823P9.3 RP11-304C16.2 SAYSD1 CTRC TAF8
AP1B1P2 CEP152 RAC1P9 ADGRD1 ZNF611 SPRYD4 TFF1 MRPS17P1 RP11-352B15.5 SPATA31E1 ZNF724 ATP5F1BP1 TECRL ZNF680P1 C2orf69P1 AP003068.18 ZNF723 DMC1 CRYBB2P1 DMBT1L1 RP11-129H15.4 TMEM105 RP6-29D12.3 RP11-315O8.1 KB-1980E6.2
PABPC1P11 ZNF321P RP11-392C20.1 RPL7P5 KLK2 ROBO3 VN1R76P IRAK1BP1 TNFRSF13C HSD17B13 VDAC1P10 AICDA ZNF221 RP11-848G14.5 RAD9B ZNF729 SYCP1 ARL17A SNRPGP8 SFXN2 MCM9 STPG4 ZNF527 ACBD7 RP3-454G6.2
RPS15AP25 ZC3H12D LHFPL5 RP11-451J24.1 CTD-2026D20.3 RPS15AP9 MYCBPAP PAX5 IGHVII-30-43 ASPA RP11-329A14.2 CLPS ARHGEF38 AC092170.1 RP11-543E8.2 NPM1P43 MCPH1 PKMP2 MTND4LP21 FCN1 MSH5 TRAPPC3L TPRX1 HAP1 LCN15
MEFV IKZF3 NEU3 RPL19P14 RP11-58E21.1 FBXW12 RP11-1180F24.3 RP11-249C24.12 CD300LD HMGN1P10 RNF125 ATP5PBP7 KCTD19 RPS23P7 PGAM1P2 BIN2P1 B4GALNT2 RP11-551L14.4 RP11-1023L17.2 TMPRSS13 ZBTB8A EFCAB11 CCDC38 SIGLEC11 SCRG1
SLC39A11 MGAT4EP PCDHB1 HMGN2P46 SNX29P2 DNASE1L3 GINS3 CCL16 XRCC2 BNIP3P28 RP1-146I3.1 RP3-406A7.1 IL5RA IZUMO2 RP11-759L5.2 POLR2J2 ZNF667 METTL8 ARL11 AC011155.1 ACSBG1 GDPGP1 CCR4 NUTM1 OR10K2
CTD-2206N4.4 AC004920.2 CCNQP2 ANKS4B LPO ARHGEF39 UGGT2 CYP1A2 AC099535.4 AC027612.6 OAZ3 ZNF347 HERC2P4 HAMP RGSL1 RP11-347C18.1 SLC36A2 COL6A4P1 POTEJ OR2T2 FAM106A RASEF PLA2G4D ZNF829 PLIN5
AC156455.2 NPAP1P2 SPMIP5 RP11-963H1.1 C1orf105 CCDC162P IQCF1 AC114812.10 RP11-492D6.3 PAICSP2 RPSAP28 GAPDHP48 TRIM73 SMG1P7 AC005281.1 HSP90AB7P MOGAT3 MAPK13 ITK SCGB2A2 GUSBP5 TMEM78 IZUMO1 COX5BP1 NLRP11
FFAR2 HRH4 BPIFA4P WNT9B FAM111B RPL34P33 CYLC2 GEMIN6 CATSPERB CYCSP48 AC005086.2 CCNYL2 EXOC3L4 G6PC1 GPR82 RP11-333E13.4 UGT1A1 DLEU1 CH17-60O17.11 IGHVII-44-2D AGBL1 MTND2P33 CATIP BRWD1P1 SH2D3A
RP11-301G21.1 UGT2A1 RP11-10O17.1 FFAR4 RP11-163O19.10 LST1 ENPP7P8 C2orf92 POTEI KLB TPH2 MTCL1P1 SSX2B TARM1 MTND1P14 CTD-3093M3.1 FABP2 CFAP74 RPS17P11 CTB-23I7.1 CCL28 LECT2 TRIM66 CYCSP1 MTND6P20
